Set: Fetal Development-L2-Thymus-Vascular Endothelial Cells
Species: Homo sapiens
Database: Enrichr library Azimuth 2023
Set type: marker genes of a cell type
Resource: https://azimuth.hubmapconsortium.org/

Genes (9):
AC005550.4, CD1E, CTD-3179P9.2, KB-1683C8.1, RASA4DP, RP11-103J17.2, RP11-306K13.1, RP11-973H7.4, TSLP
